negative regulation of peptidyl-tyrosine autophosphorylation (GO:1900085)
Mus musculus, miEAA, GO Annotations indirect mature

microRNAs (6):
mmu-miR-301b-3p, mmu-miR-340-5p, mmu-miR-17-5p, mmu-miR-19b-3p, mmu-miR-203-3p, mmu-miR-297a-5p
